Organism: Xenopus laevis
Source: Alliance of Genome Resources disease annotations
Evidence codes: IEA electronic annotation

Associated genes (3):
- dock8.L (dedicator of cytokinesis 8 L homeolog): implicated via orthology, IEA based on DOCK8 (Hsa)
- foxp3.L (forkhead box P3 L homeolog): implicated via orthology, IEA based on FOXP3 (Hsa)
- foxp3.S (forkhead box P3 S homeolog): implicated via orthology, IEA based on FOXP3 (Hsa)

Disease: immune dysregulation-polyendocrinopathy-enteropathy-X-linked syndrome
An autoimmune disease that is characterized by onset in infancy of refractory diarrhea, endocrinopathies, type 1 diabetes mellitus, and dermatitis that has material basis in X-linked recessive mutation in the forkhead box P3 (FOXP3) gene on chromosome Xp11.
Identifier: DOID:0090110
Synonyms: autoimmune enteropathy type 1; autoimmunity-immunodeficiency syndrome, X-linked; Diabetes Mellitus, Congenital Insulin-Dependent, with Fatal Secretory Diarrhea; Diarrhea, Polyendocrinopathy, Fatal Infection Syndrome, X-Linked; DMSD; Enteropathy, Autoimmune, with Hemolytic Anemia and Polyendocrinopathy
Parent terms: is a secretory diarrhea; is a X-linked recessive disease; is a syndrome; is a autoimmune disease; is a type 1 diabetes mellitus
